Organism: Homo sapiens
Source: Alliance of Genome Resources disease annotations
Evidence codes: IAGP association of genotype and phenotype; IEA electronic annotation

Associated genes (2):
- PITX3 (paired like homeodomain 3): implicated, IAGP PMID:9620774
- CRYAA (crystallin alpha A): implicated via orthology, IEA based on Cryaa (Mmu) | implicated, IAGP

Disease: cataract 9 multiple types
A cataract that has material basis in autosomal recessive or autosomal dominant inheritance of heterozygous or homozygous mutation in the CRYAA gene, which encodes alpha-A-crystallin, on chromosome 21q22.
Identifier: DOID:0110266
Synonyms: Cataract 9, multiple types, with or without microcornea; CRYAA-related disorder; CTRCT9
Parent terms: is a autosomal dominant disease; is a autosomal recessive disease; is a cataract
